autosomal dominant cerebral arteriopathy with subcortical infarcts and leukoencephalopathy 1
Rattus norvegicus, Alliance of Genome Resources disease annotations

A CADASIL characterized by migraine, strokes, and white matter lesions that has material basis in heterozygous mutation in the NOTCH3 gene on chromosome 19p13.

Identifier: DOID:0111035
Synonyms: autosomal dominant cerebral arteriopathy with subcortical infarcts and leukoencephalopathy type 1; CADASIL 1; CADASIL1; cerebral arteriopathy with subcortical infarcts and leukoencephalopathy 1; hereditary dementia, multi-infarct type
Parent terms: is a autosomal dominant disease; is a CADASIL
Evidence codes: IEA electronic annotation

Associated genes (1):
- Notch3 (notch receptor 3): implicated via orthology, IEA based on NOTCH3 (Hsa), Notch3 (Mmu)
